# vacuole

Organism: Homo sapiens
Source: miEAA, miRPathDB GO Cellular component mature

microRNAs (4):
- hsa-miR-30a-5p
- hsa-miR-5590-5p
- hsa-miR-7704
- hsa-miR-205-5p
